increased protein localization to cell cortex of cell tip during vegetative growth
Schizosaccharomyces pombe, PomBase single-locus phenotype annotations

A cell phenotype observed in the vegetative growth phase of the life cycle in which the localization of a protein to the cell cortex of one or both cell tips is increased.

Identifier: FYPO:0008075
Parent terms: is a abnormal protein localization to cell cortex of cell tip during vegetative growth

Genes whose perturbation gives this phenotype (2):
- mid1 (anillin-related medial ring protein Mid1): mid1-3A (amino_acid_mutation, Not assayed or wild type, microscopy) PMID:25959226
- cdc15 (F-BAR domain protein Cdc15): cdc15-31A (amino_acid_mutation, Not assayed or wild type, Particle size and count assay) PMID:36749320; cdc15-22A (amino_acid_mutation, Not assayed or wild type, microscopy) PMID:36749320
